# manganese ion transport

Organism: Caenorhabditis elegans
Source: Gene Ontology annotations
Aspect: biological process
Evidence codes: IBA biological aspect of ancestor; IDA direct assay

The directed movement of manganese (Mn) ions into, out of or within a cell, or between cells, by means of some agent such as a transporter or pore.

Genes annotated directly (4):
- pmr-1 (Calcium-transporting ATPase): involved in, IDA PMID:11134055; IBA
- smf-1 (NRAMP-like transporter smf-1): involved in, IBA
- smf-2 (NRAMP-like transporter smf-2): involved in, IBA
- smf-3 (NRAMP-like transporter smf-3): involved in, IBA

Further genes annotated to more specific terms (1):
Y54F10AL.1

Identifier: GO:0006828
Parent terms: is a transition metal ion transport
Child terms with annotated genes: manganese ion transmembrane transport (5)
